CHEBI:71224
Homo sapiens, DSigDB

Evidence: ChEMBL activity

Targets (6):
- TDP1 (tyrosyl-DNA phosphodiesterase 1): Potency 5011.9 nM; Potency 15848.9 nM
- HPGD (15-hydroxyprostaglandin dehydrogenase): Potency 15848.9 nM
- RECQL (RecQ like helicase): Potency 35481.3 nM
- APEX1 (apurinic/apyrimidinic endodeoxyribonuclease 1): Potency 5011.9 nM
- KDM4E (lysine demethylase 4E): Potency 1412.5 nM
- MAPT (microtubule associated protein tau): Potency 25118.9 nM
